RARB 27405468 Chip-Seq BRAIN Mouse
Mus musculus, Enrichr library ChEA 2022

Study: PMID:27405468
Set type: target genes near binding peaks of a transcription factor in ChIP experiments
Resource: https://maayanlab.cloud/chea3/

Genes (1611):
Abat, Abcb9, Abcc1, Abcc10, Abcc12, Dcc, Abcd3, Abhd2, Abhd6, Abi2, Abl2, Abr, Acacb, Acadvl, Acbd4, Acly, Acot13, Acsl6, Acta1, Actbl2, Actn1, Actn2, Actr3, Acvrl1, Acy1,
Adam9, Adamts2, Adamts20, Adamts3, Adamtsl4, Adamtsl5, Adcy5, Add2, Adi1, Adora1, Adrm1, Afap1, Aff4, Aftph, Agap2, Agfg2, Ahi1, Ak3, Akap5, Akt2, Aktip, Alkbh5, Allc, Alox12, Ampd3,
Anapc16, Angel2, Angptl7, Ankrd11, Ankrd13a, Ankrd28, Ankrd33, Ankrd35, Ankrd37, Ankrd39, Ankrd40, Anks1b, Anp32a, Ap1b1, Ap1g2, Ap1s1, Ap2b1, Ap3m1, Hap1, Aplp1, Apod, Arap2, Arap3, Arfgap2, Arfgef1,
Arhgap21, Arhgap22, Arhgap33, Arhgef2, Arhgef4, Arhgef7, Arhgef9, Arid1a, Arid2, Arid3a, Arid4b, Arl1, Arl4d, Arl5c, Armc2, Armcx3, Arnt2, Arpc2, Arpc5l, Arpp21, Asgr1, Atf7ip, Atg9b, Atl2, Atp11a,
Atp13a1, Atp1a1, Atp1a3, Atp1b1, Atp2b1, Atp2b2, Atp6v0a1, Atp9a, Atpaf1, Atxn1, Atxn2l, Auts2, Azin1, B3gnt2, B3gnt3, B4galnt4, B4galt3, B4galt6, Baalc, Bahcc1, Baiap2, Baiap3, Banf2, Baz1a, Baz2a,
Baz2b, Bbs10, Bcas3, Bcl11a, Bcl11b, Bcl2l1, Bcl7a, Bdh1, Bhlhe40, Bin3, Birc2, Birc6, Bivm, Bmi1, Bmp6, Brd2, Brd3, Brwd1, Btbd19, Btbd2, Btbd7, Btg2, C1qbp, C1qtnf4, C2cd2l,
C3ar1, Cab39, Cabin1, Cables1, Cabyr, Cacna1a, Hpca, Cacna1c, Cacna1d, Cacna1e, Cacna1h, Cacna1i, Cacna2d3, Cacnb1, Cacnb2, Cacng1, Cacng2, Cacng3, Cacng4, Cacng8, Cadm2, Cadm3, Cadm4, Cadps, Calcoco1, Calm1,
Calm2, Caln1, Calr, Camk1, Camk1g, Camk2a, Camk2b, Camkk1, Camta2, Cand1, Canx, Capn12, Caprin1, Capza3, Carhsp1, Casc3, Casp8ap2, Cbr3, Cbx4, Cbx6, Ccdc106, Ccdc137, Ccdc141, Ccdc32, Ccdc33,
Ccdc42, Ccdc57, Ccdc6, Ccdc85b, Ccdc88a, Ccdc88b, Ccdc97, Ccl17, Ccnd2, Ccnl2, Cct7, Cd37, Cdc37, Cdc42bpb, Cdc42ep3, Cdc42se2, Cdh10, Cdh22, Cdk1, Cdk10, Cdk13, Cdk20, Cdk5r1, Cdk5r2, Cdkl1,
Cdkl4, Cdkn2a, Cdo1, Cebpg, Celf1, Celf2, Celf3, Celf5, Celsr2, Cenpm, Cep135, Cep70, Cfap263, Cfl2, Chchd10, Chd2, Chd4, Chd5, Chd8, Chl1, Chmp2a, Chmp6, Chn1, Chrac1, Chrm1,
Chrm4, Chrm5, Chrna1, Chst15, Cic, Cirbp, Cisd2, Cish, Cited2, Ckb, Ckmt2, Clcn2, Clec11a, Clip1, Cln5, Cln6, Clpb, Clptm1, Clrn3, Clspn, Cltb, Cltc, Cmbl, Cmpk2, Cnr1,
Cntn6, Cntnap1, Cntnap2, Cobl, Cog2, Col17a1, Col9a3, Commd5, Coq10a, Coq10b, Coq2, Coro1c, Coro2b, Cotl1, Cox4i1, Cox5b, Coxfa4l2, Cpa4, Cpeb4, Cplx1, Cplx2, Cpne4, Cpne5, Cpne8, Cpne9,
Cpped1, Cpsf3, Cpsf6, Cpt1c, Cr1l, Crb2, Crcp, Creb3l1, Creg2, Creld1, Crip2, Crk, Crlf2, Crls1, Crmp1, Crocc, Cry2, Crybg3, Csf2ra, Csnk1d, Csnk2a1, Cspg5, Cspp1, Csrnp1, Csrnp3,
Ctbp1, Ctcfl, Ctdspl, Ctnna1, Ctnnbl1, Ctnnd1, Ctr9, Ctsl, Ctss, Cwc27, Cwh43, Cx3cl1, Cxcl13, Cxcr1, Cxcr6, Cyb5d2, Cygb, Cyp46a1, Dach1, Dagla, Dazap2, Dbp, Dcaf11, Dcaf4, Dclk1,
Dclk3, Dctn1, Ddc, Ddi2, Ddit3, Ddit4, Ddn, Ddost, Ddr1, Ddrgk1, Ddt, Ddx11, Ddx20, Ddx24, Ddx5, Dedd, Dennd1b, Dennd4c, Dgkb, Dgkd, Dgkz, Dguok, Dhrs7b, Dhx16, Dhx33,
Dhx8, Dimt1, Diras1, Dlk2, Dll1, Dlx5, Dmxl1, Dnajb12, Dnajb2, Dnajb5, Dnajc13, Dnajc27, Dnajc7, Dnlz, Dnmbp, Dnmt3a, Dok4, Dot1l, Dpf1, Dph1, Dph3, Dpp7, Dpy19l1, Dpy19l4, Dpysl2,
Dpysl4, Drc8, Dst, Dstyk, Dtwd2, Dtx3, Dus1l, Dusp1, Dusp14, Dusp26, Dusp28, Dusp3, Dusp5, Dusp6, Dusp8, Dync1i1, E2f3, Eapp, Ech1, Echdc1, Edem3, Eef1a2, Eef1b2, Eef2, Efna5,
Egfl8, Egr1, Egr3, Ehd2, Ehhadh, Eid3, Eif1, Eif4b, Eif4e3, Eif4ebp2, Eif4g1, Eif4h, Elfn2, Elmo2, Elmo3, Elmod1, Elovl5, Elovl6, Eml6, Enc1, Engase, Eno2, Eno4, Enox1, Entpd1,
Epc1, Epha6, Ephb6, Ephx4, Epm2a, Eps8l3, Erc2, Ergic1, Ermp1, Errfi1, Espl1, Esrra, Erf, Etfdh, Etv4, Etv5, Evi5, Evx2, Exd2, Exoc6, Ext1, Eya2, F12, Fabp5, Fam117a,
Fam131c, Fam135b, Fam161a, Fam163b, Fam184a, Fam184b, Fam78a, Farsb, Fastkd2, Fastkd5, Fbf1, Fbll1, Fbrs, Fbxl16, Fbxo17, Fbxo21, Fbxo28, Fbxo36, Fbxo4, Fbxo47, Fcho1, Fem1a, Fem1b, Ffar3, Fgf9,
Fgfr1op2, Fhl5, Fhod1, Fig4, Fis1, Fjx1, Flrt2, Flrt3, Fmn2, Fn3krp, Fndc3a, Fndc5, Fnip1, Fosb, Fosl2, Foxd1, Foxg1, Foxj2, Foxk1, Foxl2, Foxo1, Foxo3, Foxo6, Frmd4b, Frzb,
Fstl3, Fstl4, Fth1, Fubp1, Fut8, Fut9, Fzd4, G3bp1, Gabbr2, Gabra1, Gabra4, Gabra6, Gabrg3, Gad1, Gad2, Gadd45a, Galnt13, Galr3, Gapdh, Gas2, Gas2l1, Gas2l2, Gas7, Gast, Gcnt2,
Gdf1, Gdpd1, Gdpd5, Gfod1, Gga1, Ggps1, Ghr, Gigyf2, Gin1, Gins3, Gipc2, Git1, Gjc3, Gli3, Gls2, Gmeb2, Gmpr, Gnal, Gnao1, Gnb2, Gng3, Gng7, Gnptab, Golga4, Gopc,
Gorasp2, Gosr1, Gpatch8, Gpha2, Gphn, Gpr139, Gpr155, Gpr19, Gpr3, Gpr55, Gpr6, Gpr85, Gpr88, Gprin3, Gpx2, Gpx4, Gramd4, Grap2, Grb14, Gria1, Gria2, Grik5, Grin1, Grin2a, Grin2b,
Grm4, Grm5, Grsf1, Gse1, Gsg1l, Gsta3, Gtf2a1, Gtf3c1, Gtf3c6, Gtpbp4, Gtpbp6, Gsr, Hacl2, Has3, Hbp1, Hcfc2, Hcn2, Hdac2, Hectd2, Helz, Hexim1, Hexim2, Hey1, Hgd, Hhat,
Hic1, Hinfp, Hint1, Hivep2, Hmgb1, Hmgxb4, Hmox2, Hnmt, Hnrnpa0, Hnrnph1, Hnrnpul1, Hook2, Hoxc6, Hpdl, Hrh3, Hs2st1, Hs3st3b1, Hs6st2, Hsf2, Hsp90aa1, Hspa2, Hspa4, Hspb1, Hspb9, Htr1b,
Hus1, Iah1, Ide, Idh1, Idi1, Ier5, Ier5l, Ifrd1, Ift81, Ift88, Igf2bp3, Igfbp5, Igsf21, Igsf5, Igsf9, Igsf9b, Il17d, Il1rl2, Il3ra, Il6st, Impg1, Ina, Inf2, Ing5, Inhba,
Ino80c, Ino80d, Inpp5a, Insig2, Ints6, Iqsec3, Irf2bp2, Irs2, Isl1, Itga9, Itgad, Itpka, Itsn1, Ivns1abp, Iws1, Jak2, Jak3, Jakmip3, Jdp2, Jph3, Jph4, Junb, Jund, Kalrn, Kcna2,
Kcnab1, Kcnb1, Kcnc3, Kcnd2, Kcne1, Kcnf1, Kcng1, Kcnh1, Kcnh2, Kcnip1, Kcnip2, Kcnip3, Kcnj4, Kcnk2, Kcnn3, Kcnn4, Kcnq2, Kcnq3, Kcnq5, Kcns2, Kcnv1, Kctd1, Kctd16, Kctd17, Kdm6b,
Keap1, Khk, Kif13a, Kif16b, Kif17, Kif1c, Kif21b, Kif26b, Kif7, Klc1, Klf16, Klf9, Klhdc10, Klhl2, Klhl23, Kpnb1, Kremen1, Krt71, Krt9, Ktn1, L3mbtl3, Lactb2, Lag3, Lars2, Lasp1,
Lca5, Lcorl, Ldhb, Lekr1, Lgi1, Lgmn, Lhcgr, Lhx4, Lin54, Lingo3, Lipa, Lipm, Tbx1, Lmbrd1, Lmtk2, Lnpep, Lonrf1, Lonrf2, Lpcat1, Lpgat1, Lpin1, Lrba, Lrrc10b, Lrrc3, Lrrc32,
Lrrc4c, Lrrc59, Lrrc69, Lrrc7, Lrrc8d, Lrrc9, Lrrfip1, Lrrtm2, Lrrtm3, Lrtm2, Lsamp, Lta4h, Luc7l3, Lyg2, Lynx1, Lypla1, Lyzl1, Lyzl4, Lztr1, Fez1, Lzts1, Magi2, Mal2, Maml1, Mamstr, Man1a2,
Map2k1, Map3k12, Map3k3, Map3k5, Map4k5, Map6d1, Mapk1, Mapk4, Mapk8, Mapt, Mast3, Mbd3, Mbnl1, Mbnl2, Lpcat4, Mbtps1, Mchr1, Mdfi, Mdh1, Mdk, Mdm4, Me3, Med13, Med16, Med4,
Mef2d, Meis1, Meis2, Mettl4, Mex3d, Mgat3, Mgat5b, Mgst1, Mgst3, Midn, Mknk2, Mllt10, Mllt6, Mmd2, Mmel1, Mn1, Mon2, Morf4l2, Mpp3, Mpped2, Mpz, Mpzl1, Mras, Mrpl38, Mrpl44,
Mrpl45, Mrpl48, Mrps9, Msh6, Msi2, Msl1, Msln, Mst1, Mt3, Mtmr4, Mtus2, Mus81, Mxd3, Myb, Mybpc1, Mybpc2, Mybphl, Myh7, Myl7, Mylk2, Myo5c, Myog, Myoz1, Myoz3, Myt1l,
Naa35, Naa40, Nab2, Naglu, Napa, Napepld, Nat10, Nav2, Ncan, Ncdn, Ncoa1, Ncor2, Ndc80, Ndrg4, Ndst1, Ndufa13, Ndufa2, Ndufa3, Ndufaf2, Ndufb4, Ndufs7, Nebl, Necab2, Nedd4l, Nefh,
Nefm, Negr1, Neo1, Neu2, Neurod2, Nfam1, Nfatc2, Nfkbiz, Nfx1, Nhp2, Nln, Nmbr, Nmt1, Nmu, Arc, Nop10, Nos1, Npas2, Npas4, Npepl1, Npffr2, Npl, Npm1, Cnp, Nr1d1,
Nr1d2, Nr2c1, Nr2c2, Nr3c1, Nr3c2, Nr4a3, Tec, Nr5a2, Nrg3, Nrgn, Nrsn1, Nrsn2, Nsd1, Nsf, Nsun2, Ntan1, Nthl1, Ntn5, Ntng2, Ntsr2, Nuak1, Nucb2, Nudcd3, Nudt1, Nudt16l1, Nudt2,
Nudt6, Numbl, Nup50, Nup85, Nup88, Nup93, Nus1, Nxph1, Nxph3, Oas2, Odc1, Odf2, Ogdh, Ogfrl1, Olfml3, Omg, Os9, Osbp, Osbp2, Osbpl1a, Osbpl2, Osbpl8, Otub1, Otub2, Ovca2,
Oxnad1, P4ha1, Pabpc1, Pabpc4, Pabpn1, Pacsin1, Pacsin2, Palld, Palm, Pank3, Paqr6, Paqr8, Pard6b, Pars2, Patz1, Pbld1, Pbx1, Pbx2, Pcbp1, Pcbp2, Pcdh1, Pcdh10, Pcdh11x, Pcdh17, Pcdh9,
Pcf11, Pcgf2, Pcmtd1, Pcsk2, Pdcl3, Pde10a, Pde1b, Pde2a, Pde4a, Pde7b, Pde8b, Pdhb, Pdia2, Pdik1l, Pdp1, Pdrg1, Pdxk, Pdxp, Pebp4, Pecam1, Pemt, Penk, Per1, Per2, Pex13,
Pex16, Pex5, Pgap1, Pgr, Phc2, Phf12, Phf13, Phlda1, Phyhip, Phyhipl, Pias2, Picalm, Pif1, Pigb, Pigk, Pigv, Pigx, Pigyl, Pik3r1, Pik3r3, Pikfyve, Pim1, Pitpnc1, Pitpnm2, Pitpnm3,
Pkhd1, Pkia, Pknox1, Pknox2, Pla2g2c, Pla2g4b, Plagl2, Plcb3, Plcl1, Plcxd1, Pld3, Plec, Plek2, Plekha6, Plekhb1, Plekhj1, Plekhm3, Plekho1, Plk2, Plxdc1, Plxdc2, Plxna2, Plxnc1, Plxnd1, Pmepa1,
Pmm2, Pnoc, Poc1a, Pofut1, Pogk, Pold2, Poli, Polr1b, Polr2a, Polr2j, Pomc, Pop5, Pou4f1, Ppard, Ppia, Ppm1h, Ppp1ca, Ppp1r10, Ppp1r12c, Ppp1r13b, Ppp1r15b, Ppp1r1a, Ppp1r1b, Ppp1r3e, Ppp1r9b,
Ppp2r2a, Ppp2r2c, Ppp2r2d, Ppp2r5c, Ppp3ca, Ppt1, Pptc7, Prdm15, Prdm9, Prickle1, Prima1, Prkacb, Prkag2, Prkar2b, Prkca, Prkcb, Prkcz, Prmt8, Prop1, Prpf38b, Prpf4b, Prpf6, Prpf8, Prr7, Prrt1,
Prrt4, Cap1, Pskh1, Psmb3, Psmd12, Psmd8, Psme3, Ptbp1, Ptch1, Pten, Ptgr2, Ptma, Ptov1, Ptpn1, Ptpn11, Ptprn, Ptprn2, Ptprs, Pttg1ip, Pura, Pwwp2a, Pxdn, Pygo1, Rab10, Rab15,
Rab21, Rab31, Rab40b, Rab40c, Rab4a, Rab5c, Rabepk, Rac2, Rad1, Rai1, Rala, Ralbp1, Ralgds, Ramp1, Ranbp2, Rap1gap, Rapgef2, Rarg, Rasd2, Rasgrp2, Rasl10b, Rasl11b, Rbck1, Rbm24, Rbm26,
Rbm5, Rbms3, Rcor1, Rcor2, Rela, Rem2, Repin1, Reps1, Rere, Rexo1, Rfc5, Rfx4, Rgs11, Rgs13, Rgs2, Rgs4, Rgs8, Rgs9, Rhbdd3, Rheb, Rhobtb2, Rhof, Ric8b, Rimbp2, Rin1,
Rit2, Rmnd1, Rmnd5b, Rnaseh2b, Rnd3, Rnf112, Rnf123, Rnf141, Rnf145, Rnf39, Rnf44, Rnf5, Rnf8, Rnft1, Robo2, Rora, Rpe, Rpl14, Rpl21, Rpl26, Rpl27, Rpl3, Rpl31, Rpl7, Rpp25,
Rpp38, Rprml, Rps10, Rps6ka4, Rps6kl1, Rpusd3, Rrn3, Rsad1, Rsf1, Rspo2, Rtn2, Rtn4rl1, Runx1t1, Rusc1, Ryr3, S100a3, S100a7a, Sack1f, Samd12, Samd3, Samd5, Satb1, Sbk1, Sbno1, Scamp1,
Scgb1a1, Schip1, Scmh1, Scn2b, Scn3b, Scn4b, Scn8a, Scnn1b, Scrn1, Scrt1, Sdcbp2, Sdha, Sdhc, Sdk2, Sec14l1, Sec14l4, Sec14l5, Secisbp2l, Sema3c, Sema3e, Sema6b, Sema6c, Sema7a, Serpine1, Sesn2,
Setd3, Setx, Aig1, Sf3b1, Sfn, Sfxn5, Sgcb, Sgpp2, Sgsm1, Sh2d5, Sh3gl2, Sh3rf3, Sharpin, Shisa9, Shkbp1, Shroom1, Sigirr, Sin3a, Sipa1l2, Sirt4, Ska1, Skil, Slc12a5, Slc16a3, Slc17a9,
Slc19a3, Slc20a1, Slc22a12, Slc22a17, Slc22a8, Slc23a2, Slc24a4, Slc25a12, Slc25a19, Slc25a23, Slc25a33, Slc30a1, Slc31a2, Slc34a1, Slc35b1, Slc35c1, Slc35d1, Slc35d3, Slc35f5, Slc38a2, Slc39a13, Slc41a1, Slc44a2, Slc44a5, Slc45a4,
Slc46a1, Slc4a10, Slc4a3, Slc6a1, Slc6a6, Slc9a1, Slc9a8, Slco5a1, Sltm, Smad2, Smad7, Smarca4, Smarcal1, Smarcd1, Smarcd3, Smpd3, Smug1, Smurf1, Smyd5, Sncb, Sntg1, Sntg2, Snx13, Snx30, Snx33,
Acat2, Soat2, Socs2, Socs7, Sorcs3, Sost, Sox4, Sox8, Sp1, Sp4, Sp9, Spag5, Spata2, Spata2l, Spen, Spesp1, Spink4, Spint1, Spocd1, Spock2, Spred2, Spry2, Spsb2, Srbd1, Srebf1, Srm,
Srpk1, Srrm3, Ssbp2, St8sia3, St8sia6, Stac2, Stam, Stambpl1, Stard10, Stard3, Stard3nl, Stard6, Stim2, Stk11, Stk17b, Stk25, Stmn4, Stra6, Strada, Strn, Strn4, Stx1b, Stxbp1, Stxbp5, Sun1,
Sun2, Suox, Susd4, Sv2c, Syt13, Syt4, Syt6, Tac1, Tbc1d10b, Tbc1d10c, Tbc1d2, Tbc1d20, Tbc1d21, Tbc1d30, Tbc1d5, Tbc1d7, Tbkbp1, Tbl1xr1, Tbxas1, Tcap, Tcf3, Tcof1, Tcp11l2, Tctn1, Tdg,
Tdrd3, Tef, Terf1, Tet1, Tet2, Tex10, Tfrc, Tgfa, Tgfb2, Tgfbr3, Thap4, Thap7, Thoc3, Thoc5, Thra, Timcc, Tiparp, Tlk2, Tln1, Tlr5, Tlr9, Tm2d3, Tm9sf1, Tm9sf3, Tm9sf4,
Tmbim1, Tmc3, Tmed9, Tmeff2, Tmem11, Tmem115, Tmem125, Tmem131, Tmem158, Tmem184b, Tmem201, Tmem59, Tmem63b, Tmem64, Tmem87a, Tmod1, Tmprss4, Tmtc2, Tmx3, Tnfrsf18, Tnik, Tnk2, Tnrc18, Tnrc6a, Tnrc6b,
Tob1, Tomm40l, Tomm6, Top1, Tpcn2, Tpd52l2, Tpm1, Tpp2, Tpst1, Tpt1, Traf3, Traip, Trim11, Trio, Trip6, Trmt61a, Trnp1, Trpm3, Trrap, Tsga10, Tspyl2, Tspyl4, Tst, Ttc19, Ttc22,
Ttc3, Ttc7b, Ttc8, Ttc9, Ttc9b, Ttl, Ttyh1, Ttyh3, Tuba1a, Tuba1b, Tubb3, Txndc11, Txndc9, Txnrd1, Tyro3, Tyw2, U2af1l4, Uba6, Ubc, Ube2b, Ube2f, Ube2r2, Ube3b, Ubl3, Ubp1,
Ubr2, Ubtf, Ubxn10, Ubxn7, Uchl1, Uck1, Ulk2, Unc5a, Unc5d, Unc79, Upf3b, Urod, Usf1, Usp11, Usp2, Usp28, Usp31, Usp33, Usp9x, Utp6, Uvrag, Vamp2, Vav2, Vav3, Vdac1,
Vegfa, Vgll2, Vldlr, Vrk3, Vsig2, Wasf2, Wdfy1, Wdr24, Wdr44, Wdr53, Wdr7, Wdr75, Wdr86, Wnt10a, Wnt10b, Wnt4, Wnt8a, Wrnip1, Wwp1, Wwtr1, Xirp1, Xpo1, Xrcc4, Xrcc5, Yod1,
Ypel2, Ypel5, Ywhaz, Zbtb37, Zbtb38, Zbtb4, Zbtb7a, Zbtb7b, Zbtb8a, Zbtb9, Zc3h6, Zcchc2, Zdhhc12, Zdhhc19, Zdhhc20, Zer1, Zfat, Zfc3h1, Zfp3, Zfp36l1, Zfp62, Zfr, Zfyve21, Zfyve28, Zmat1,
Zmiz2, Zmynd11, Zmynd8, Znrf1, Zp1, Zranb3, Sp2
